chromosome, telomeric region (GO:0000781)
Danio rerio, FishEnrichr library GO Cellular Component 2018

Set type: genes annotated to a Gene Ontology cellular component

Genes (26):
blm, brca2, dclre1a, dclre1b, dclre1c, dna2, lrwd1, mre11a, nbn, orc1, phf12a, phf12b, rad50, recql4, rnf8, rpa1, stn1, telo2, terb1, terb2, terf2ip, thoc7, wrn, wrnip1, xrcc5,
xrcc6
